Gene list: TP63-17297297-HaCaT-human
Species: Homo sapiens
Database: Harmonizome dataset ChEA Transcription Factor Binding Site Profiles
Study: PMID:17297297
Set type: transcription factor binding site profile
Association: gene-transcription factor binding site profile associations from low-throughput or high-throughput transcription factor functional studies
Measurement: association by data aggregation

Genes (37):
MDM2, CLCA2, PERP, SFN, WNT10B, DDIT4, ITGB4, DST, EDAR, IGFBP3, FAS, PMAIP1, ITGA6, GPX2, ITGA5, JAG1, FASN, NOTCH1, KRT14, TCP1, EVPL, ITGA3, HES1, BMP7, SERPINB5,
SERPINF1, ADA, SMARCD3, FDXR, S100A2, BAX, GATA3, CHUK, CDKN1A, TP53AIP1, VDR, CDKN1C
